Relations of Homo sapiens UBE2D1 in MSigDB transcription factor motif sets, through Pathway Commons

UBE2D1 has its expression controlled by GATA4; HNF1A; JUN; LEF1; MAFG; MEF2A; NFE2L1; TCF3; ZEB1.